microRNA set: protein phosphatase 4 complex
Species: Homo sapiens
Database: miEAA, miRPathDB GO Cellular component mature

microRNAs (1):
hsa-miR-149-5p
